Organism: Escherichia coli K-12
Source: Gene Ontology annotations
Aspect: biological process
Evidence codes: IBA biological aspect of ancestor

Genes annotated directly (1):
- yhfS (putative aminotransferase YhfS): involved in, IBA

GO term: L-homocysteine biosynthetic process
The chemical reactions and pathways resulting in the formation of L-homocysteine.
Identifier: GO:0071269
Synonyms: L-homocysteine anabolism; L-homocysteine biosynthesis; L-homocysteine formation; L-homocysteine synthesis
Parent terms: is a sulfur amino acid biosynthetic process; is a serine family amino acid biosynthetic process; is a homocysteine metabolic process; is a non-proteinogenic amino acid biosynthetic process
